Organism: Homo sapiens
Source: Orphanet rare diseases and associated genes

Associated genes (1):
- ALDH18A1 (aldehyde dehydrogenase 18 family member A1): disease-causing germline mutation(s), PMID:21739576

Disease: ALDH18A1-related De Barsy syndrome
A rare, genetic, neurometabolic disease characterized by prenatal and postnatal growth retardation, hypotonia, failure to thrive, large and late-closing fontanel, development delay, cutis laxa, joint laxity, progeroid appearance, and dysmorphic facial features. In addition, corneal opacities, cataracts, myopia, seizures, hyperreflexia and athetoid movements have also been associated.
Identifier: ORPHA:35664
Parent terms: is a De Barsy syndrome
